Organism: Rattus norvegicus
Source: TISSUES (Jensen lab), experiments channel; confidence from 1 to 5 (part 4 of 4)
Aspect: BrendaTissueOBO

Genes annotated directly: confidence 2, BodyMap | confidence 1, MIT, continued:
Timp1, Gsk3b, Arln, Bnip3l, Tmem98, Tmem63b, Emp1, Man2c1, Ddrgk1, Pkp4, Tmem167b, Gtf2a1, Sec13, Rnf115, Thoc7, Msl1, Atp2c1, Fgfr1op2, Tfdp1, Tbx4, Rasl12, Arhgap12, Bex1, Tnik, Eci2,
Tcf20, Dnajc5, Fbln1, Opa1, Svil, Etfb, Nipsnap2, Sun2, Ppdpf, Dnajb6, Gmfb, Vma22, C15h14orf119, Utrn, Crot, Golga2, Nmi, Zdhhc17, Polr2c, Birc2, Ndufa7, Tollip, Abhd17b, Heg1, Rdx,
Dgkd, Nsa2, Snap29, Sec61a1, Timm13, Med13, Scyl1, Zdhhc1, Matr3, Mta2, Cttnbp2nl, Xrcc5, C1galt1, Sgk1, Rabep1, Zfp608, Mib1, Mrps33, Lamb2, Maob, Ndufc2, Mtfr1l, Lims1, Tead1, Smad5,
Plxna1, Dhx36, Eea1, D4A4W9_RAT, Lmcd1, Arl5a, Setd7, Parva, Pcmtd1, Hist1h2bc, Asah1, Ssrp1, Ets2, Syncrip, Traf7, Ubap2l, Srebf1, Cyb5b, Parp12, Prx, Dnajc10, Rnft1, Cebpd, Chd8, Sesn3,
Apln, Pde5a, Fem1a, Nt5c2, Phc2, Kiaa0319l, Srsf6, Fgg, Prkd3, Clock, Snapc3, Ulk2, Tuba4a, Swt1, Aff4, Pmpcb, Dennd6a, C1qc, Tacc1, Txndc17, Akt3, Kpnb1, Nipa2, Me1, Aktip,
Arhgef2, Uba1, Sptssa, Plcb4, F2r, Ndufb2, Pkn2, Mff, Cirbp, Rpl8-ps7, Gask1b, Ncoa4, Ccnl1, Cacul1, Prmt9, Nktr, Itgav, Nop10, Iscu, Cd2bp2, Dmtf1, Snx19, Glo1, Phb1, Sod3,
Idh3b, Tvp23b, Smpd1, Cops5, A3galt2, Sema3c, Dock7, Pde4b, Thumpd1, Mrpl33, Gps1, Dhrs7, Prepl, Vps29, Brd7, Ctdsp2, Map4k4, Tnfaip1, C20h6orf89, Cop1, Antxr2, Etf1, Map3k20, Ssh2, Slc30a1,
Ascc3, Net1, Antxr1, Rrbp1, Tmem164, Pdk1, Serinc5, Ptpn11, Nmt1, U2af2, Bzw2, Stx12, Nenf, Tp53inp1, Bet1, Etfdh, Tspo, Nr3c1-2, Smarca5, Aurkb, Fxyd6, Plpp3, Pea15, Entr1, Rhoc,
Khnyn, Srsf7, Ssbp2, Pkd2, Srgap2, Hyal1, Vapb, Vgll3, Fgfr1, Vamp3, Cib1, Actr10, Ubl7, Zdhhc5, Eif3b, Sfr1, Dera, Vps4b, Atp6v1d, Dap, Zmym5, Snrpd2, Stx5, Ubxn4, Rab8a,
Rogdi, Eps15, Ostc, Man1b1, Cox6b1, Uqcr10, Rps6ka3, Pdia4, Ppp6r3, Psmb9, Gucy1a1, Snx7, Gpat4, Rnf130, Mfn1, Epb41l2, Cycs, Ctps2, Zfr, Cpq, Hexb, Hapstr1, Lrp4, Slc25a39, Ralbp1,
Tex264, Rtf2, Prpf39, Tbc1d10a, Ube2g1, Neo1, Wif1, Unc13d, Map1lc3b, Ddx39a, Rpl22l1, Vps13c, Rtp4, Nop16, Rbms3, Rasgrp3, Pgm5, Ergic3, Mknk2, Tmed7, Oat, Arhgef3, Fam91a1, Rnf6, Tmed4,
Fam32a, Arl4d, Numb, Ptgr1, Sf3b1, Anxa7, Plin3, Ivd, Drg1, Fgl2, Urod, Atp6v1a, rCG_63270, Rb1, Adam8, Mtpn, Gars1, Stau1, Clasp1, Smpdl3a, Stat3, Tmem178a, Mkrn1, Pank3, Gltp,
Slc35b1, Tufm, Tbl1x, Pnrc2, Meis1, Kif13b, Pla2g15, Tapbp, Kdm5a, Laptm4b, Col4a3, Paics, Niban1, Nr1d2, Cebpz, Phf5a, Plekhb2, Gata2, Dctn1, Esyt2, Pxn, Zc3h14, Ddx50, Tln1, Sars1,
Ube3c, Sgpl1, Wwc3, Zc3hav1, Tap1, Fam177a1, Kitlg, Kif1c, Cd82, Cd99, Cnot12, Txn2, Rbp4, Auh, Ext1, Psmc3, Hmgcs2, Nup98, Mdh2, Cmbl, Vps13d, Zfp445, Rchy1, Sqor, Igip,
Arl1, Btbd1, Twsg1, Derl1, Xdh, Nbl1, Rab25, Luc7l2, Mbnl2, Cdc42ep2, Sel1l, Isy1, Bex3, Tmem127, Plin2, Gpbp1, C10h5orf15, Ngdn, Snx4, Fcgrt, Slc16a12, Rgs2, Spry1, Poldip3, Mmp14,
Ubr1, Usp46, Rtkn2, Col4a5, Ndufs2, Glg1, Cct6a, Arhgap31, Ndufa5, Ssr1, Agfg1, Sucla2, Srek1, Crbn, Irf3, Tmed3, Acp1, Stk3, Stag2, Pcm1, Naga, Svep1, Sh2b3, Col13a1, Hnrnph2,
Hacd4, Dnm1l, Dpp3, Fbxw2, She, Hbp1, Slpi, Mapk6, Ythdf3, Cd302, Nfx1, Cnpy2, Hspa12b, Myo10, Rexo4, Vps54, Atp6ap2, Tcp11l2

Genes annotated directly: confidence 3, BodyMap | confidence 2, MIT (244):
Adgre5, Adgrf5, Akap5, Akr1a1, Akr1c8, Alcam, Aldh1a1, Anxa1, Anxa2, Anxa4, Anxa5, Aplp2, Apoe, App, Aqp1, Arpc1b, Atp1b3, Atp5f1a, Atp5f1b, Atp5f1e, Atp5me, Atp5mf, Atp5mg, B2m, Bcam,
Bsg, Calm1, Calm2, Calm3, Calr, Cavin1, Cavin2, Ccl6, Cd48, Cd59b, Cd63, Cd81, Cd9, Cdc42, Ces1d, Cfl1, Cldn18, Clk1, Clu, Cnbp, Col3a1, Cox4i1, Cox5b, Cox6a1, Cox6c,
Cox7c, Crip1, Crip2, Csrp1, Cst3, Ctnna1, Ctsb, Ctsd, Ctsh, Ctsl, Cxcl3, Cyb5a, Ddx17, Ddx3x, Ddx5, Defb4, Dpysl2, Dstn, Dynll1, Eef1g, Eef2, Egfl7, Ehd2, Eif4a1, Eif4a2,
Eif4g2, Emp2, Eng, Epas1, Fau, Fhl1, Fkbp1a, Fmo1, Fmo2, Fn1, Gabarap, Gas6, Gdi2, Glul, Gnai2, Gnb1, Gpx1, Gstp1, H3f3a, H3f3b, Hnrnpf, Hnrnph1, Hopx, Hsp90ab1, Hsp90b1,
Hspa5, Icam1, Ifi27, Igfbp7, Il33, Iqgap1, Itgb1, Itm2b, Lamp1, Lamp2, Lamp3, Laptm4a, Lgals1, Limch1, LOC100359951-2, Mbnl1, Mdh1, Mfge8, Mgst1, Msn, mt-Atp8, mt-Nd3, mt-Nd5, Myl12a, Nme2,
Npc2, Nrp1, Nudt4, Oaz1, P4hb, Pdia6, Pdpn, Pfn1, Pgrmc1, Plvap, Pmp22, Pnp, Pon3, Postn, Ppib, Ppt1, Prdx6, Psap, Psmb4, Ptma, Ptp4a2, Rab2a, Rap1b, Rhoa, Rpl12,
Rpl13a, Rpl14, Rpl18, Rpl18a, Rpl19, Rpl21, Rpl23, Rpl24, Rpl26, Rpl27, Rpl27a, Rpl3, Rpl30, Rpl32, Rpl34, Rpl36al-2, Rpl37a-ps1, Rpl39, Rpl4, Rpl5, Rplp0, Rplp1, Rps11, Rps12, Rps13,
Rps14, Rps15, Rps15a, Rps17, Rps18, Rps2, Rps23, Rps24, Rps25, Rps3, Rps3a, Rps4x-2, Rps5, Rps7, Rpsa, RT1-Da, S100a10, S100a4, S100g, Sat1, Scd2, Scgb3a2, Sdcbp, Serf2, Serinc1,
Serinc3, Serpinb6a, Sh3bgrl, Skp1, Slc25a3, Slc25a4, Slc25a5, Slc34a2, Sod1, Sparcl1, Sptan1, Sptbn1, Sqstm1, Srsf5, Tagln, Tagln2, Tceal9, Tgm2, Thbd, Timp2, Timp3, Tkt, Tmed2, Tmem100, Tmsb10,
Tmt1a, Tns1, Tpm1, Tpm4, Tppp3, Tspan7, Tspan8, Txn1, Txnip, Uba52, Ube2d3, Uqcr11, Uqcrh, Vamp8, Vegfa, Vim, Vwf, Wfdc2, Ywhaz

Genes annotated directly: confidence 0, BodyMap (632):
Necab1, Mobp, Chrna5, D4A8X2_RAT, Il36g, Gal, Eda2r, ENSRNOP00000012464, Tmem45b, C16h10orf71, Luzp4, ENSRNOP00000058750, Tbx20, C10h17orf107, Apcs, Lipm, Cabyr, LOC100912416, NEWGENE_1311937, Speer4cl5, M0RD43_RAT, Miox, M0R993_RAT, Rab3c, Hrg,
F1LSY9_RAT, Vash2, F1LXA1_RAT, Sult1b1, Actl10, Klk9, rCG_63673, M0R5Z8_RAT, Ldlrad2, Ugt2b, Topaz1, Musk, Apoa2, Hsd17b2, Vom2r31, RGD1559600, D4ADP8_RAT, Kap, F1LWY4_RAT, LOC500035, Arxes2, Cadps, Lypd5, Adrb3, D4AD38_RAT,
Trpc7, Lrrc72, E9PTV9_RAT, Slc5a10, Tp63, Rpl15l2, Otop1, F1M556_RAT, Lvrn, H2ac1, Xk, Hdac6, Flrt1, Slc5a5, LOC100364769, Bpifc, C5h1orf216, Acox2, Pex12, Mepce, Klk14, Caln1, Sack1a, Tp53tg5, Klk13,
Pla2g4f, Erfe, Cimap1a, Sbk3, Pcdhb2, D3ZNL9_RAT, Havcr1, Gml, Slco1b2, Casr, D4A3D1_RAT, Prss3, Psapl1, Cyp11b2, Vit, Asb10, Kcnt2, Shox2, Ccr10, Exoc7, F1LU03_RAT, Hmgb4, RGD1306474, Slc6a19, Ms4a4a,
Nobox, Gbp3, Rup2, Tex12, Apod, Kcnma1, Slc15a1, Fat3, Dnase1, Stmn3, Slc35g3, Lgals2, Slc7a12, Defb1, Cldn22, Nkx2-8, Lrrc4b, Prcd, Klk10, Myf6, Cd151, Slc8a3, Cldn20, Synpo2l, Cracr2b,
Hbb-bs, Olfm2, Hsd17b6, Spats1, Birc7, Mgam, C3h20orf144, Arfgef3, Aspn, F1LUW0_RAT, Ly6d, Linc00176, Cyp4a1, Tmprss11b, Cplx3, Syt1, Slc26a10, Rpl19l4, Cyp2c7, B9d1, Spata25, Rag1, Fgb, Gle1l1, Ano2,
LOC100909434, Tmem179, Galntl5, Soga3, Adgrd1, Tbx15, Ambp, Lmod3, Brsk2, Csmd1, Mab21l2, Adam30, D3ZQ96_RAT, Prss27, Ky, Grm2, Tssk6, Oca2, Ugt2b35, Ubald1, Plcd4, Prkag3, Pzp2, Snx22, Slc5a2,
Ntmt2, Tmprss13, Rplp1l3, Xkr6, Adgrf4, Zbtb33, Sypl2, F1M1J6_RAT, Rnf148, Serpina3c, M0R5R7_RAT, Yipf7, Samd5, Mip, Lipk, Stx1b, Esrrg, Usp29, Tnni3k, Ppp1r3e, Nkpd1, Zfp7, Grin3b, Polr2i, Plg,
Mlip, Muc15, D3Z942_RAT, F1M6N1_RAT, Cyp11a1, Vxn, Pdcl2, M0RDE0_RAT, Lypd6b, Epyc, Zfp709l1, M0R5X4_RAT, Pou3f2, Nmu, D4A7B4_RAT, Apoc2, D3ZXG4_RAT, C9h2orf72, Itih3, Wee2, Klf8, Ppp1r1a, Art1, Ccdc150, Il13ra2,
Il36rn, F1LTG5_RAT, Adgrf2, Pum3l1, Thbs4, Ces2g, F1M7A9_RAT, Fer1l5, Dbh, Clstn3, Ube2d2b, Vwa5a-2, Faah, Asb14, Tmem95, Spag16, Sprn, Kcnj10, Slc2a3, Chd5, Papln, Cela2a, M0R6A8_RAT, D3ZSR8_RAT, Trank1,
Rpl36al-ps5, Hcn3, Spink4, D3ZVY6_RAT, M0R829_RAT, Serpine3, Rn50_13_0849.2, Calhm5, Fbxl18, Wnk3, Fgf22, D3Z8R3_RAT, Fsd2, Ca12, Bhmt, Ncr3, Glra4, Serpinb2, Chrm5, Trim31, F1LPW6_RAT, M0R5K1_RAT, Rpe65, Hpd, Pde1b,
Mapk10, Slco5a1, D3ZRS6_RAT, Ttc39a, Q6TXE5_RAT, Gspt1, Cacna1s, Ccdc154, Tulp1, D4A8N3_RAT, D3ZU04_RAT, Acp7, Marchf10, Fosl1, Tceal7, M0R581_RAT, Cyp2c22, Sh2d4b, Lrrc39, Pdzd9, LOC102546963, Ankrd61, Stac3, Klk5, Lsmem1,
Fgf2, D4A3A5_RAT, Nanog, Cd99l2, F1M1M2_RAT, Pla2g4d, D3ZHE6_RAT, Snap25, Bnc1, Pinlyp, Tmem207, A0A0G2JZB3_RAT, Kcnj11, C19h19orf67, Usp50, Klhl34, Ereg, Cpb1, Xrcc3, Il22ra1, Tvp23a, Pilrb2l1, Ralyl, Fitm1, 1700109H08Rikl,
Dppa3, Smoc1, Acer1, Or6n2, Adam22, Alpk2, Kcna2, Slc6a17, Naglt1, Hmgb2-2, Tmem190, LOC102547954, Vcf2, Rin1-2, Rxfp1, Hoxa7, Fam32al1, Gpr63, Brd2, Ttyh1, D3ZCH5_RAT, Tmem196, Ank1, Lrtm2, Gcnt7,
D3ZNA3_RAT, Tas1r3, Col9a3, Kprp, Klk11, Fbxl17l1, Cdh19, Haus1, B4gat1, Cyp2c12, Fscn2, Vom2r9, Hsf3, Cfap68, Styxl2, Gpr82, Kcng4, Slc7a9, D3ZV10_RAT, Klb, Rgsl2h, F1LUT3_RAT, M0RCS9_RAT, Susd5, LOC102547344,
Atp6v1b1, Psma8, Celf3, Dgkb, Wdr54, Ebf3, Sult2b1, Cpeb1, Lypd8l2, Idi2-ps1, Frey1, D3ZEN2_RAT, Hsd3b3, Sfnl1, Ankrd22, Gjb6, Apoh, Ebf2, Kcna5, Smco1, LOC100909879, D3ZV29_RAT, LOC108351703, Cox7a1, D3ZV53_RAT,
LOC100363193, Gata4, Hspb9, Tmem191c, Eml5, M0R7M3_RAT, Dapl1, F1M172_RAT, Apob, M0RA24_RAT, Coch, C6h14orf180, Cers3, F1M024_RAT, Hnf4g, M0R7A4_RAT, Tomt, Fndc8, Cryba1, Nsun4, Lair1, LOC498231, Surf4, Acan, Spmip8,
F1LX60_RAT, Ugt8, M0RDI7_RAT, Tectb, Ccdc175, D3ZD15_RAT, Scn3a, Myo18b, D3ZWL0_RAT, M0R6F6_RAT, Eppin, Nefl, Slc46a2, Nufip2-ps1, Nppb, Dusp11, Fndc3c1, Gpha2, Vsig8, Serpinb13, Tm4sf4, Zfp280b, Cacng1, F1M4G6_RAT, Klk8,
Aadat, Rasl2-9, D3Z8F4_RAT, Tmem91, F1M4C7_RAT, Actl7a, D4A290_RAT, Pilrb1l2, Fut1, Tex56p, Faim2, Gpr87, Fsd1, D3ZIM9_RAT, Rex2, Miip, LOC100910497, Acsm3, Hao2, Nt5c1a, Lrrc19, 4933405O20Rikl, Abca12, Tmem269, Slc24a2,
Ghrh, Smokxl2, Cldn17, Frmpd4, Serpina9, Gng11, Cdh6, Clec3a, Igsf9b, F1LWP8_RAT, Lrrtm3, F1M2Q3_RAT, Scn4b, D3ZZD8_RAT, F1LY66_RAT, Greb1l, Rpusd2, Hoxa2, Rpl3l, Isl1, Erich6b, Snurf-ps2, Mamdc4, Prmt6, Shisa3,
Ocm, Mapre2, Lce3e, Ripor3, D3ZC69_RAT, Fga, Cyp21a1, Dear, Cxcl6, Cideb, Rn50_20_0464.2, Uchl3, Adgrg2, D4A201_RAT, Ildr2, Cldn19, Chst4, Zfp605, Plb1, Myh3, Fbxl22, Cd160, F1M0T2_RAT, F1LUE9_RAT, Tnfsf4,
Tbata, 4933400A11Rik, Ca5a, Adamts19, Lgi2, LOC499796, Pah, Hcar1, Akr1b7, Gapdhs, Leap2, Abca6, LOC502176, M0R3M3_RAT, Plcxd3, Tecrl, Casp14, D3ZLG3_RAT, D3ZAB3_RAT, Rbfox1, 4930488N24Rikl, RT1-M6-2, Kctd4, Adam1b, Lce1f,
Fndc9, Pld6, Pla2g4e, D3ZNN4_RAT, M0RCX1_RAT, Mpo, Gpr27, Ankrd63, Rps7-ps20, Or6k6, Mixl1, F1LUI2_RAT, Tssk3, Rorb, Ak5, Asb12, Lrrc31, F1M1P0_RAT, Lipf, Itih1, D3Z8F3_RAT, Slc26a3, Ppm1e, LOC100362040, Matn1,
D3ZJH5_RAT, Apcdd1l, Pfn2, Inca1, Slc9b2, Hspb3, Kplce, Neu2, Zfp14, D4A883_RAT, Gpr151, Exd1, LOC499573, Serpinc1, Dok6, Agbl1, LOC500702, 1700001K19Rikl, Nefh, Dok5, Dsc3, D4ABQ2_RAT, Znf442-2, Galnt14, Ppcdc-2,
M0R8M4_RAT, LOC100363289, Cyp4a8, D4A0J6_RAT, Tmigd1, Cps1, Pclo, Pcsk1n, D3ZE08_RAT, Clcn1, Dnajb7, Slc38a3, Acot4, Mill1, Clec2d2, Chrna1, Bpifa2f, Kcnk18, Calb1, Mast4-2, Pax9, Npy1r, Piwil1, Lpal2, Pglyrp4,
Aldh8a1, LOC103695172, M0R5Y8_RAT, Tmem240, Cyp2c6, Rbp2, Aqp11

Genes annotated directly: confidence 1, BodyMap | confidence 0, MIT (1058):
2700097O09Rikl, Aak1, Aars2, Abca17, Abca8, Abcd2, Abhd1, Abhd15, Abhd18, Abhd3, Abitram, Abl2, Ablim2, Acat2, Acat2l1, Ache, Acot11, Acsbg1, Acyp2, Adam12, Adam4, Adamts12, Adamts6, Adamtsl5, Adat1,
Adat2, Adgre1, Adgre4, Adh7, Adhfe1, Adra1a, Adss1, Afg2b, Afmid, Agbl3, Agmo, Ago3, Ahnak2, Aif1l, Akap17b, Akap6, Aldh1l1, Aldh3a1, Alkbh8, Amer1, Ammecr1, Amz1, Angptl1, Angptl4, Angptl7,
Angptl8, Ankef1, Ankrd16, Ankrd26, Ankrd37, Ankrd39, Ankrd9, Anks4b, Ap1s3, Ap4e1, Aqp3, Ar, Arhgap11a, Arhgap20, Arhgap26, Arhgef38, Arid4b, Arl10, Armc6, Arnt2, Arsg, Art2b, Art3, Art4, Asb1,
Asb5, Aste1, Atp11c, Atp1b4, Atp8b1, Atr, B3galt6, Bach2, Bag2, Barx2, Batf2, Bbs12, Bche, Bcl2, Bclaf3, Blm, Bltp3a, Bmal1, Bmpr1b, Bnc2, Brwd3, C13h1orf53, C1h10orf88, C5, C5h1orf159,
C8g, C8h11orf71, C8h15orf61, C9h2orf69, Ca13, Ca14, Cacna2d1, Cadm3, Cage1, Camk1d, Cand2, Cap2, Carf, Casq2, Cav3, Cavin4, Cbx8, Ccdc14, Ccdc15, Ccdc157, Ccdc170, Ccdc18, Ccdc71l, Ccdc81, Ccdc85a,
Ccl20, Ccne2, Ccser1, Cd101, Cd109, Cd163, Cd226, Cd300lg, Cd46, Cdc14b, Cdc25c, Cdkl4, Cdyl2, Cep112, Cep126, Cep135, Cep295, Cep295nl, Cep70, Cep97, Cfap157, Cfap276, Cfap46, Cfap95, Cfap96,
Chchd2l2, Chek2, Chic1, Chl1, Chrdl1, Chrm2, Chrna7, Chst9, Cidec, Cilp, Clcn5, Cldn1, Cldn8, Clec18a, Clmn, Clstn2, Clybl, Cmtr2, Cnbd2, Cnnm2, Cnr1, Cntf, Cntln, Coa7, Coil,
Col17a1, Col23a1, Col5a3, Col8a1, Col8a2, Corin, Cplane1, Cpt1b, Cpvl, Cr2, Crp, Crppa, Crtc3, Csnk1g1, Csrnp2, Csrnp3, Csrp3, Cx3cr1, Cxcl13, Cyp2c23, Cyp3a9, Cyp4f17, Cyp7b1, Cysltr1, Cysltr2,
Cysrt1, D3Z940_RAT, D3ZAE4_RAT, D3ZE74_RAT, D3ZGW6_RAT, D3ZLR0_RAT, D3ZMS7_RAT, D3ZMU9_RAT, D3ZN57_RAT, D3ZQ01_RAT, D3ZXG1_RAT, D3ZXT7_RAT, D4A422_RAT, D4A4D6_RAT, D4A7L5_RAT, D4A829_RAT, D4AE02_RAT, Dcaf17, Dcdc1-ps1, Dcdc2b, Dcun1d3, Ddx31, Dennd11, Depdc7, Dhdh,
Dhodh, Dhrs7l1, Dipk1b, Dmac2l, Dnaaf11, Dnah11, Dnah3, Dnah6, Dnah9, Dnajc28, Dnase1l2, Dnhd1, Donson, Dpm3, Dqx1, Dsc2, Dsel, Dsg3, Dtna, Duoxa1, Dydc2, Dync2h1, Dynlt4, Dzank1, Dzip3,
Ebi3, Edaradd, Eef1a2, Efhc2, Efs, Egfl8, Egfr, Egln3, Ehhadh, Eif5a2, Elac1, Elapor2, Elmod1, Elmod2, Emc9, Endog, Eno4, Epha3, Ephb6, Erbb2, Erbb4, Eri2, Erich3, Ero1b, Etaa1,
Exog, Exosc6, Exosc8, Extl2, Eya4, F13a1, F1LT46_RAT, F1LVK8_RAT, F1LVL9_RAT, F1M063_RAT, F1M102_RAT, F1M5G7_RAT, F2rl3, Faap100, Fadd, Fam151a, Fam161a, Fam169b, Fam171b, Fam184a, Fam185a, Fam199x, Fam216b, Fam81b, Fan1,
Fancc, Fancf, Farp2, Faslg, Fastkd2, Fat4, Fbxl13, Fbxl2, Fbxo10, Fbxo40, Fchsd1, Fdxacb1, Fgf10, Fhod3, Flacc1, Flnc, Flrt2, Flvcr1, Fmn1, Foxs1, Fras1, Frem1, Frem2, Frk, Frmpd2,
Frzb, Fzd3, G2e3, Gabra1, Galc, Galnt12, Galnt15, Galnt5, Gan, Garin5a, Gas1, Gbp4, Gbp6, Gcfc2, Gcnt1, Gfpt2, Gins2, Gli3, Gli4, Glycam1, Glyctk, Gna15, Gnao1, Gnat2, Gpat3,
Gpc1, Gpld1, Gpr157, Gpr160, Gpr21, Gpr34, Gpr65, Gprin3, Grap2, Grk4, Grm3, Gtpbp8, Guf1, Gxylt2, H3c1-2, Hacl1, Hamp, Haspin, Haus3, Haus5, Haus8l2, Hdx, Helq, Hemk1, Hexim2,
Hey2, Hgfac, Hist1h2ah, Hlcs, Hnrnph3, Hoatz, Homer1, Hook1, Hoxb2, Hoxb3, Hpgds, Hpx, Hs3st3b1, Hspa4l, Hspb7, Htr2b, Iapp, Iba57, Ier5l, Ifgga2l1, Ikzf2, Il12rb2, Il7, Il9r, Inhca,
Inka2, Ino80d, Inpp4b, Ints2, Invs, Ipcef1, Iqcb1, Iqub, Irgq, Irs1, Itga2b, Itga7, Itgae, Itgb1bp2, Itgb8, Itgbl1, Jade3, Jaml, Jmjd4, Jmjd7, Jmy, Jph2, Kalrn, Kbtbd3, Kcnj12,
Kcnj13, Kcnj3, Kcnk6, Kcnn3, Kcnq5, Kctd12b, Kctd21, Kctd7, Khk, Kiaa0825, Kiaa1614, Kiaa2012, Kif18a, Kif20a, Kif21a, Kif26b, Kif6, Kif7, Klf12, Klhdc7a, Klhl15, Klhl25, Klhl26, Klhl3, Klhl31,
Klhl41, Klhl42, Klra1, Knop1, Kpna5, Krt2, Krt23, Ksr1, Kyat3, L3hypdh, Lacc1, Lcor, Lcorl, Lepr, Letm2, Lgals7, Lipt2, Llph, Lmln, Lmnb2, Lnx1, LOC100909964, LOC100911902, LOC102555635, LOC103691310,
LOC108349606, LOC108351137, LOC681325, LOC684762-2, LOC684762-4, LOC684762-5, Lonrf3, Loxl4, Lrguk, Lrp12, Lrp3, Lrrc10b, Lrrc18, Lrrc28, Lrrc29, Lrrc61, Lrrc8e, Lrriq1, Lrriq4, Lrrn4, Lsamp, Lsm11, Lurap1, Ly6cl1, Ly75,
Lypd3, M0RAR2_RAT, M0RAW9_RAT, M0RCJ6_RAT, Macc1, Macroh2a2, Map2, Map3k2, Mapda, Marchf1, Marcksl1, Masp1, Matn2, Mbd4, Mblac2, Mbnl3, Mc2r, Mcm9, Mcoln2, Mcrip2, Mctp1, Mctp2, Med26, Mesp2, Mest,
Metrn, Mettl1, Mettl15, Mettl21a, Mettl24, Mettl27, Mettl2a, Mfn2, Mfsd4b, Mgat3, Mgat4a, Micu3, Mid1, Mipol1, Mis18a, Mki67, Mmaa, Mmachc, Mmp24, Mn1, Mnmip1, Mob3b, Mocs3, Mok, Mphosph9,
Mpz, Mrm1, Mrm2, Mrm3, Mrnip, Msantd7, Msh3, Msl3l2, Msr1, Mtbp, Mterf2, Mtfp1, Mthfr, Mthfsd, Mtnap1, Mtr, Mtx3, Muc16, Muc5b, Mvd, Mybpc2, Mybpc3, Mybph, Mybphl, Myh9-2,
Mylk3, Myo19, N4bp2, Nab2, Nadsyn1, Naip6, Nap1l5, Napb, Ncapd3, Ncapg2, Ncr1, Ndrg3, Nedd1, Nek10, Nek8, Neto2, Neu3, Nexmif, Nfe2l3, Nipal1, Nkiras1, Nlrc4, Nme5, Nmrk1, Nnmt,
Noa1, Noct, Nova1, Noxo1, Npas2, Nphp3, Nr6a1, Nrg4, Nrip2, Nsun6, Nt5dc3, Nudcd1, Nudt12, Nudt13, Nupr2, Nxt2, Oas2, Obi1, Odad2, Ormdl1, Osgepl1, Otud3, Oxld1, P2ry13, Pak2,
Pank1, Pappa2, Parp16, Pcdh19, Pcdh7, Pcdhb10, Pcdhb19, Pcdhga10, Pcdhga11, Pcdhga2, Pcdhga3, Pcdhga4, Pcdhga5, Pcdhga6, Pcdhga7, Pcdhga8, Pcdhga9, Pcdhgb1, Pcdhgb4, Pcdhgb5, Pcdhgb6, Pcdhgb8, Pde4c, Pdgfrl, Pdik1l,
Pdss1, Perm1, Pex6, Pfkfb1, Pfkfb4, Pgap1, Phex, Phf6, Phgdh, Phka1, Phka2, Phkg1, Phlpp2, Pi15, Piga, Pigl, Pilrb1l1, Pilrb1l3, Pkhd1l1, Pkia, Pkp1, Pla2g4a, Plcd3, Plch1, Plekha7,
Plekha8, Plin1, Plin5, Pln, Plp1, Plpp4, Plpp7, Plxna4, Pm20d2, Pnpla4, Pof1b, Pofut3, Pold1, Polg2, Polh, Poli, Polr3g, Pou2f1, Ppara, Ppargc1a, Ppil6, Ppp1r2l1, Ppp1r9a, Ppp2r3a, Ppp2r3b,
Prdm11, Prdm15, Prdm5, Primpol, Prr5, Prrg3, Prrg4, Prrx1, Prss53, Prxl2b, Pstk, Pstpip2, Ptges3l, Ptgfr, Ptpdc1, Ptpru, Ptx3, Purg, Pvalb, Qrsl1, Qtgal, Rab11fip4, Rab27b, Rab30, Rac3,
Ralgps2, Rarres1, Rasa2, Rasd1, Rasef, Rasl10a, Rassf6, Rassf9, Rbl1, Rbm15, Rbm24, Rbp7, Rcan2, rCG_42402, rCG_61997, Rdh13, Rec114, Reln, Rem1, Retn, Retreg1, Rex2l3, Rfx3, Rgs4, Rhbdd3,
Rhd, Rhobtb3, Rhpn2, Riox2, Rmdn3, Rn50_10_0702.4, Rn50_X_0635.3, Rnf225, Rnf24, Rnls, Rom1, Rp1, Rpgrip1l, Rpl10l, Rpl37, Rrad, Rragd, Rskr, RT1-S2, Rtn4ip1, Rttn, Rwdd2a, Ryr3, Sacs, Sap30,
Sbsn, Scai, Scel, Scin, Scn1b, Scrn1, Scube1, Sec22c, Sema3d, Sema5a, Senp1, Senp8, Serac1, Serpind1, Setd6, Sfrp1, Sft2d3, Sfxn4, Sfxn5, Sgca, Sgcd, Sgip1, Sh2d1a, Sh3bgr, Shc2,
Shisa2, Shpk, Shq1, Simc1, Sinhcaf, Siral2, Sirpb3, Six1, Ska3, Slamf7, Slc16a10, Slc16a13, Slc16a4, Slc16a7, Slc18a2, Slc22a3, Slc25a2, Slc25a34, Slc25a40, Slc25a43, Slc26a11, Slc26a2, Slc2a10, Slc2a4, Slc35d4,
Slc40a1, Slc4a3, Slc4a4, Slc4a7, Slc52a2, Slc5a8, Slc9a7, Slurp1, Smarca1, Smpd3, Snapc4, Socs1, Sox2, Sox6, Sp4, Spaca6, Spc25, Sphkap, Spic, Spink8, Sptb, Stab1, Star, Stard6, Stc2,
Stk26, Stk35, Stmnd1, Stox2, Syce1l, Syce2, Sync, Syne3, Syt11, Sytl4, Tab3, Taco1, Taf4b, Taf5, Tafa3, Tango6, Tars3, Tasor2, Tasp1, Tbc1d12, Tbc1d30, Tbc1d32, Tcp11l1, Tecpr2, Tedc2,
Tet1, Tex30, Tgm1, Thap2, Them4, Thsd7a, Tiam1, Ticam2, Timd2, Tlcd1, Tlcd2, Tll1, Tln2, Tlr7, Tmc5, Tmem120b, Tmem126a, Tmem143, Tmem150c, Tmem200b, Tmem255a, Tmem255b, Tmem38a, Tmem52, Tmem79,
Tmod2, Tnfaip8l1, Tnnt1, Tpd52l1, Tpk1, Trarg1, Trdn, Treml2, Treml4, Trhde, Trim17, Trim54, Trim6, Trim72, Triqk, Trmt44, Trpc3, Trpc6, Trps1, Trpt1, Tspan17, Tspan32, Tspy26, Tspyl4, Tsr2,
Ttbk2, Ttc19, Ttc29, Ttc39b, Ttpa, Tuba8, Tubb1, Txk, Tyw5, Ube3d, Ubxn2b, Ubxn7, Ufsp1, Upk3b, Uprt, Urb2, Uros, Usf3, Usp13, Usp31, Ust, Vipr2, Vma21, Vps50, Vwa5al1,
Wdhd1, Wdr25, Wdr27, Wdr4, Wdr49, Wdr76, Wdr89, Wdr90, Wfdc8, Wfikkn1, Wnt11, Wnt2b, Wrap73, Xkr4, Yars2, Ybey, Yod1, Ythdc2, Zbbx, Zbtb25, Zbtb26, Zbtb37, Zbtb41, Zbtb49, Zc2hc1c,
Zc3h12c, Zc3h6, Zcchc3, Zcchc4, Zdhhc15, Zdhhc21, Zdhhc24, Zfand4, Zfat, Zfp113, Zfp120, Zfp136, Zfp169, Zfp189, Zfp2, Zfp213, Zfp273l-ps1, Zfp287, Zfp3, Zfp300, Zfp324, Zfp329, Zfp36l2, Zfp382, Zfp39,
Zfp397, Zfp398, Zfp40, Zfp41, Zfp418, Zfp423, Zfp455, Zfp455l1, Zfp458, Zfp507, Zfp516, Zfp518b, Zfp51l1, Zfp52, Zfp53, Zfp560, Zfp563, Zfp597, Zfp606, Zfp618, Zfp641, Zfp658, Zfp664, Zfp667, Zfp696,
Zfp708, Zfp711, Zfp764, Zfp764l1, Zfp77, Zfp770, Zfp775, Zfp78, Zfp780b, Zfp780b-ps1, Zfp791, Zfp839, Zfp866, Zfp867, Zfp872, Zfp873, Zfp90, Zfp949, Zfp950, Zfp952, Zfp955a, Zfp964, Zgrf1, Zmat3, Zmynd15,
Znf431l4, Znf750, Znf780b, Zng1a, Zranb3, Zscan20, Zswim5, Zwilch

Genes annotated directly: confidence 0, BodyMap | confidence 1, MIT (325):
Acod1, Actmap, Adgrv1, Adora2b, Amtn, Angel1, Aplp1, Apobec3, Apoc1, Apoc4, Apold1, Arl5c, Artn, Arv1, Atat1, Atp6v0d2, Atxn7l2, Avpr1a, B4galnt1, Baalc, Batf, Bcl3, Bdh2, Bicra, Borcs5,
Brms1l, Brpf3, C15h14orf93, C1h11orf16, C1h11orf24, C1h19orf47, C1qtnf6, C20h6orf136, C7h22orf23, C8h11orf97, C9h6orf132, Calhm6, Camsap3, Capn15, Ccdc77, Ccdc92, Ccl17, Ccl3, Ccl7, Ccnf, Cd180, Cd27, Cd300c2, Cd52, Cd6,
Cd72, Cd79a, Cdc20, Cdca7, Cdca8, Cdkn3, Cfap184, Cfap20dc, Cfap77, Chaf1a, Ciart, Cimip5, Clba1, Clcf1, Clec4a, Cnksr1, Cntn2, Cox6b2, Cpne7, Cpxm1, Creb3l1, Crtc1, Cthrc1, Ctxn1, Cxcr2,
D3ZPN7_RAT, D3ZQR5_RAT, D3ZUF0_RAT, D3ZX87_RAT, D4A4D8_RAT, D4ADK9_RAT, Dagla, Dbn1, Dctd, Def6, Degs1l2, Dnaaf1, Dnaaf3, Dnph1, Drc10, Drc11, Drc4, Drp2, Duox1, Dusp5, Dusp8, E2f1, Ecrg4, Egr1, Egr2,
Eif5b-2, Entpd2, Entrep3, F1LZH0_RAT, F1M3N3_RAT, F1M6C2_RAT, F2rl1, Fam124a, Fank1, Far2, Fbp1, Fbxo16, Fcer2, Fcgr2a, Fen1, Fgf12, Foxm1, Fst, Gata3, Gdpd2, Gpr137, Gpr171, Gpr4, Gpr68, Grb7,
H1f10, Harbi1, Hepacam2, Heyl, Hivep3, Hr, Hspa1a, Hspa2, Hyi, Icos, Ifit1, Igkv2-112l2, Igkv8-30l1, Igsf3, Ikzf5, Il18r1, Incenp, Iqcc, Kcnc3, Kcnk3, Kcnn4, Kctd13, Kctd17, Kiaa1107, Kif22,
Klrb1a, Lgals5, Lilrb3, Lipg, LOC100909797, LOC100911361, Lpcat4, Lypd8, M0R665_RAT, M0R921_RAT, M0R9U2_RAT, M0RA79_RAT, M0RC23_RAT, M0RE02_RAT, Mansc1, Mapk11, Marveld3, Matk, Mcm5, Megf6, Meis3, Mia, Mier2, Milr1, Mllt11,
Mmab, Mmp23, Mmp9, Mnt, Morn4, Mphosph8, Mpp3, Mpped2, Mreg, Mrps2, Ms4a7, Mt2, Mtcl1, Mzb1, Nek3, Nes, Nfatc4, Nfkbil1, Nol12, Nop2, Nova2, Nr4a1, Nrgn, Ntrk2, Nudt1,
Nudt16l1, Otud7a, Oxsm, Pafah1b3, Paqr4, Pax5, Pde4c-2, Pde6h, Pdha1l1, Pex11a, Pgap3, Pgap6, Pglyrp1, Pla2g7, Plagl1, Podxl2, Polr1g, Pou6f1, Ppard, Ppp1r13l, Pram1, Prdm16, Prrt1, Ptgds, Ptpn7,
Ptrhd1, Pttg1, Rab19, Rab3b, Rbpms2, rCG_21066, rCG_21069, RGD1561143, Rhof, Rn50_5_0825.2, Rn50_7_1163.2, Rnd2, Rnf208, Rnf43, Ropn1l, Rprml, Rps12l1, Rps19l4, Rpusd1, RT1-T24-1, Rtn1, Saal1, Sac3d1, Saxo4, Sema4c,
Septin5, Serinc2, Set, Setd1b, Sh2b2, Sh3gl2, Sh3pxd2b, Shisal2a, Sirpal1, Slamf6, Slamf8, Slamf9, Slc17a9, Slc26a6, Slc30a3, Slc35d1, Slc4a1, Slc52a3, Slc6a2, Slc7a5, Slc7a8, Smpd5, Snai1, Snai2, Sp2,
Spc24, Speg, Ssc5d, Stac2, Stambpl1, Syndig1, Syngap1, Taf9, Tbx21, Tbxt, Tcf7l1, Tfap4, Tgfa, Thg1l, Thoc6, Thy1, Tifab, Tm4sf19, Tmem102, Tmem138, Tmem201, Tmem220, Tmem54, Tmem59l, Tnfrsf18,
Tonsl, Tox2, Tprn, Tpsb2, Tpx2, Tshr, Tshz2, Ttll1, Usp2, Vangl2, Vps25, Wdr31, Whrn, Wnk4, Wnt5b, Xkr8, Ybx1-ps3, Ydjc, Zc3h12d, Zfp385a, Zfp579, Zfp580, Zfp628, Zfp64, Zscan25

Genes annotated directly: confidence 2, BodyMap; MIT (398):
Abca3, Ace, Acer2, Actg1, Actn4, Actr2, Actr3, Acvrl1, Add1, Adipor1, Aebp1, Aldh2, Anapc5, Anpep, Anxa6, Aoc3, Ap2m1, Arf4, Arf5, Arhgap1, Arhgdia, Arhgdib, Arpc2, Arpc3, Arpc5,
Atf4, Atp1a1, Atp1b1, Atp5if1, Atp5mc2, Atp5mc3, Atp5pd, Atp5po, Atp6v0c, Atp6v0d1, Atp6v0e1, Atp6v1g1, Avpi1, Banf1, Bloc1s1, Brk1, Btf3, Btg1, Btg2, C13h1orf115, Ca4, Canx, Cap1, Capn2, Capzb,
Ccl21, Ccn2, Ccnd1, Ccni, Ccnl2, Cct5, Cd34, Cdh1, Cdh5, Cers2, Cfap144, Cfb, Chia, Chmp2a, Chmp3, Clec14a, Clec3b, Clic1, Clic5, Clstn1, Clta, Cnn2, Cnn3, Col1a1, Col4a1,
Col4a4, Col6a1, Col6a2, Cops9, Coro1b, Cox17, Cox5a, Cox7a2, Cox7a2l, Cox8a, Coxfa4, Cryab, Csf1r, Csnk2b, Cstb, Ctdsp1, Ctnnd1, Ctsa, Ctsz, Cxcl17, Cyb5r3, Cyp2b1, Dad1, Dag1, Dazap2,
Dbi, Dctn2, Ddost, Ddt, Ddx39b, Degs1, Dpep1, Dpt, Dusp1, Dynlrb1, Ech1, Ecm1, Edf1, Eef1b2, Ehd4, Eif1, Eif3f, Eif3k, Eif4b, Eif4h, Eif5a, Eln, Elob, Elovl1, Emcn,
Emp3, Eno1, Epcam, Esam, Ets1, Ezr, F11r, Fabp5, Fads3, Fam162a, Fcer1g, Fermt2, Fetub, Fis1, Fstl1, Ftl1, Gapdh, Gmfg, Gnas-2, Gnb2, Gpi, Gpnmb, Gprc5a, Grina, Grn,
Gsta4, Gstm2, Hcfc1r1, Hdlbp, Hint1, Hnrnpa1, Hnrnpa2b1, Hnrnpk, Hnrnpl, Hnrnpu, Hp1bp3, Hpcal1, Hsbp1, Hsd11b1, Hspa8, Hspb1, Hypk, Icam2, Id1, Idh2, Ifi30, Ifitm1, Ifitm2, Ifitm3, Ifngr1,
Igfbp4, Iglc1, Ilk, Itm2c, Jun, Jund, Jup, KACB_RAT, Kdelr1, Kdr, Klf6, Kmt2e, Krt19, Krt7, Krt8, Lamtor2, Laptm5, Lasp1, Lbh, Lcp1, Ldha, Lgals3, Lgi3, Lgmn, Lsp1,
Ly6e, Ly6i, Lyve1, Map1lc3a, Map4, Marveld1, Mcam, Mea1, Micos10, Micu1, Mmp2, Morf4l2, Mprip, mt-Nd4l, mt-Nd6, Mtch1, Muc1, Myl12b, Myl9, Myo1c, Naca, Nap1l1, Napsa, Ndnf, Ndufa13,
Ndufa6, Ndufb10, Ndufb8, Ndufb9, Ndufv2, Nebl, Nedd8, Nedd9, Nfe2l1, Nfkbia, Nherf2, Niban2, Nkx2-1, Nono, Npm1, Nptn, Nrep, Nucb1, Nucleolin, Ost4, Pabpc1, Pam, Park7, Pcbp2, Pdia3,
Pebp1, Pf4, Pfdn5, Pigr, Pitpna, Pkig, Pkm, Pla2g1b, Plaat3, Plp2, Pls3, Pltp, Pmm1, Pon2, Ppp1ca, Ppp1cc, Ppp2r1a, Prdx1, Prdx2, Prdx5, Prelp, Prkar1a, Prnp, Prr13, Prr15l,
Prss23, Psenen, Psma1, Psma2, Psma6, Psmb1, Pxdc1, Rab11b, Rab1a, Rab5b, Rab5c, Rab7a, Rabac1, Rac1, Rac2, Raly, Ramp2, Rarres2, Rassf3, Rbm3, Rbms2, Rbp1, Rhob, Rnaset2, Rpl11,
Rpl13, Rpl15, Rpl17-2, Rpl22, Rpl29, Rpl31, Rpl36, Rpl36a, Rpl37l1, Rpl6, Rpl7, Rpl9, Rpn1, Rpn2, Rps10, Rps16, Rps27l, Rps28, Rsrp1, RT1-A, RT1-Ba, RT1-Bb, RT1-CE4, RT1-CE5, RT1-Db1,
RT1-S3, Rtraf, S100a11, S100a9, Scnn1a, Scp2, Sdf4, Sdhb, Sec14l3, Sem1, Septin2, Septin4, Serbp1, Serpinb9, Serping1, Serpinh1, Sh3bgrl3, Shisa5, Slc29a1, Slc3a2, Slc44a2, Slco2a1, Slfn5, Smarce1, Snrnp70,
Snrpe, Spcs1, Spint2, Srgn, Srsf2, Ssr2, Stmn1, Sult1a1, Sumo2, Swi5, Taldo1, Tax1bp1, Tax1bp3, Tbca, Tcf21, Tecr, Tmbim1, Tmed10, Tmem14c, Tmem204, Tmem50a, Tmem59, Tns3, Tomm7, Tpm3,
Trmt112, Tsc22d1, Tspan13, Tubb4b, Tyrobp, Ubl5, Ubxn1, Ucp2, Vapa, Vat1, Vcp, Vdac2, Vdac3, Vps28, Wdr1, Wdr83os, Wfdc1, Xbp1, Ybx1, Ypel3, Ywhab, Ywhae, Zyx

Genes annotated directly: confidence 3, BodyMap; MIT (25):
Actb, Ager, Cd74, Eef1a1, Gsn, Hba-a2, Hba1, Mgp, mt-Atp6, mt-Co2, mt-Co3, mt-Cytb, mt-Nd1, mt-Nd2, Rpl35, Rpl41, Rps27, Rps29, S100a6, Scgb1a1, Sftpa1, Sftpb, Sparc, Tmsb4x, Tpt1

Genes annotated directly: confidence 2, MIT (4):
Cldn5, Prelid1, Rpl10a, Rpl23a

Genes annotated directly: confidence 1, BodyMap | confidence 2, MIT (22):
Pkn3, Psme1, Anp32b, Ccn1, Gpx4, Bri3, Max, Retnla, Nr1d1, Fkbp2, Flot1, RT1-A2, Ighm, D3ZJD3_RAT, Rpl28, Rnasek, Atp5mpl, Fus, Pabpn1, Dbp, Taf3, Chmp4b

Genes annotated directly: confidence 2, BodyMap | confidence 0, MIT (67):
Myh6, Apobec2, Myom2, D3Z874_RAT, Aox1, LOC102546572, Lpp, Smpx, Tnni2, Actn2, Casq1, Sln, Cep350, M6pr, Adipoq, H4f3, Tnnc1, Krt15, H4c14, LOC100361180, Mtrfr, Ptar1, Naa50, Tnnc2, Q6QI84_RAT,
LOC102555453-2, Uevld, Hist2h4a, ENSRNOP00000041966, Hycc2, Cox6a2, Ms4a6bl1, Ckm, Dgkh, Gucy1a2, Atp2a1, Hist2h4a-2, Grifin, Qki, Nbeal1, M0R6I1_RAT, H1f4, Trim30c, Pgam2, Ptpn4, Btn2a2, Pkml1, Myl4, Vps13a, Grcc10,
Myoz2, F1LXX7_RAT, Entpd1, Ro60, Fabp3, Psd3, Tmem245, Ago2, Rictor, Rps19, Odf2l, Pck1, Ptp4a1, Myoz1, Rpl24l1, Cdv3l1, Q7TQ77_RAT

Genes annotated directly: confidence 3, BodyMap | confidence 1, MIT (26):
- Actc1 (actin, alpha, cardiac muscle 1)
- Ada (adenosine deaminase)
- Arhgef12 (Rho guanine nucleotide exchange factor 12)
- Bmpr2 (bone morphogenetic protein receptor type 2)
- Bpifa1 (BPI fold containing family A, member 1)
- Cltc (clathrin heavy chain)
- Csnk1a1 (casein kinase 1, alpha 1)
- Cyyr1 (cysteine and tyrosine rich 1)
- Dcn (decorin)
- Fabp4 (fatty acid binding protein 4)
- Fasn (fatty acid synthase)
- Gda (guanine deaminase)
- Hadhb (hydroxyacyl-CoA dehydrogenase trifunctional multienzyme complex subunit beta)
- Il6st (interleukin 6 cytokine family signal transducer)
- Lifr (LIF receptor subunit alpha)
- Lpl (lipoprotein lipase)
- Macf1 (microtubule-actin crosslinking factor 1)
- mt-Nd4 (NADH dehydrogenase 4, mitochondrial)
- Ppp1cb (protein phosphatase 1 catalytic subunit beta)
- Prex2 (phosphatidylinositol-3,4,5-trisphosphate-dependent Rac exchange factor 2)
- Scarb2 (scavenger receptor class B, member 2)
- Scd (stearoyl-CoA desaturase)
- Son (SON DNA and RNA binding protein)
- Tek (TEK receptor tyrosine kinase)
- Tnnt3 (troponin T3, fast skeletal type)
- Tpm2 (tropomyosin 2)

Genes annotated directly: confidence 1, MIT (53):
A0A096MJJ0_RAT, Acd, Atp1a3, Ccdc107, Ccl22, Cd36l1, D3ZHP8_RAT, D3ZN79_RAT, D3ZQM9_RAT, D3ZTT9_RAT, D3ZZ95_RAT, D4A1Q0_RAT, D4A1Z2_RAT, D4A269_RAT, Defb3, Elobl7, ENSRNOP00000041638, ENSRNOP00000048883, F1M6G3_RAT, Fosb, Glmp, Gng13, Gng5-ps3, HVR01_RAT, Igkvl15,
Inka1, Lamtor4, LOC100359916, LOC100365839, Marco, Mcpt1, Mcpt10, Moap1, Msto1, Paxx, Pilrb-ps1, Preb, Rnf11, Rpl23a-ps20, Rpl23al1, Rpl36l2, Rps4x, Rps8-ps17, RT1-N2, Slc33a2, Smim24, Snrpgl1, Snu13-ps5, Tmem125-2, Tmsb10-ps6,
Ube2c, Wfdc10a, Zdhhc12

Genes annotated directly: confidence 3, BodyMap | confidence 0, MIT (9):
Acta1 Ca3 H3f3c H4f16 Krt4 LOC100360087 Mb Myl11 Thrsp

Term: lung
One of the usually paired compound saccular thoracic organs that constitute the basic respiratory organ of air-breathing vertebrates.
Identifier: BTO:0000763
Parent terms: is a respiratory system
